# TG(18:1(9Z)/14:0/20:2n6)

Organism: Homo sapiens
Source: Harmonizome dataset HMDB Metabolites of Enzymes
Set type: metabolite
Association: protein-metabolite associations by manual literature curation
Measurement: association by literature curation

Genes (34):
CEL LIPG PNLIPRP2 APOA4 LIPE PNPLA3 DGAT1 PNLIP CD36 CES1 MOGAT3 CETP APOE MOGAT1 PNPLA4 DGAT2 P4HB MGLL LIPC SLC27A1 PNLIPRP1 CPT1A LPL LIPF CPT1B
MTTP PLB1 APOB CPT2 APOA5 APOC3 MOGAT2 LIPA APOA1

Link: http://www.hmdb.ca/metabolites/HMDB49708
